Organism: Rattus norvegicus
Source: miEAA, miRWalk GO mature

microRNAs (4):
rno-miR-145-5p, rno-miR-27a-3p, rno-miR-9a-5p, rno-miR-27b-3p

microRNA set: GO0055012 ventricular cardiac muscle cell differentiation
